Compound: Glycylglycine hydrochloride
Species: Homo sapiens
Database: DSigDB
Evidence: text mining of abstracts

Genes named with it (1):
- PRSS3 (serine protease 3): PMID 22576878, 21906983, 23361369, 22729469, 20639865
